# M14.82 Cytokines/chemokines

Organism: Homo sapiens
Source: BloodGen3 blood transcription modules
Method: co-expression across 16 blood transcriptome conditions

Genes (15):
- HOXB1 (homeobox B1)
- MTHFD2 (methylenetetrahydrofolate dehydrogenase (NADP+ dependent) 2, methenyltetrahydrofolate cyclohydrolase)
- CCDC89 (coiled-coil domain containing 89)
- ARHGAP11A (Rho GTPase activating protein 11A)
- NANS (N-acetylneuraminate synthase)
- MED13L (mediator complex subunit 13L)
- ATXN1 (ataxin 1)
- RGMA (repulsive guidance molecule BMP co-receptor a)
- LPIN2 (lipin 2)
- MED8 (mediator complex subunit 8)
- LOC641992
- LY6H (lymphocyte antigen 6 family member H)
- IL15 (interleukin 15)
- PSORS1C1 (psoriasis susceptibility 1 candidate 1)
- SPATA2L (spermatogenesis associated 2 like)

Module aggregate: A33
